Disease: Klippel-Feil syndrome
Species: Mus musculus
Database: Alliance of Genome Resources disease annotations
Description: A physical disorder that is characterized by abnormal segmentation of the vertebra during fetal development which results in fusion located in cervical vertebra.
Identifier: DOID:10426
Synonyms: autosomal dominant Klippel-Feil syndrome; autosomal recessive Klippel-Feil syndrome; cervical fusion syndrome; cervical vertebral fusion, autosomal dominant; Cervical vertebral fusion, autosomal recessive; congenital dystrophia brevicollis
Parent terms: is a spinal disease; is a physical disorder; is a dysostosis; is a syndrome; is a Musculoskeletal Abnormalities
Child terms with annotated genes: Klippel-Feil syndrome 1 (1); Klippel-Feil syndrome 2 (1); Klippel-Feil syndrome 3 (1); Klippel-Feil syndrome 4 (1)
Evidence codes: IEA electronic annotation

Associated genes (1):
- Meox1 (mesenchyme homeobox 1): implicated via orthology, IEA based on meox1 (Dre)

Further genes annotated to more specific terms (3):
- Gdf3 (growth differentiation factor 3)
- Gdf6 (growth differentiation factor 6)
- Myo18b (myosin XVIIIb)
